vertebral wedging
Homo sapiens, Harmonizome dataset HPO Gene-Disease Associations

An abnormal shape of the vertebral bodies whereby the vertebral bodies are thick on one side and taper to a thin edge at the other. (Human Phenotype Ontology, HP_0008422)

Link: http://compbio.charite.de/hpoweb/showterm?id=HP:0008422
Set type: phenotype
Association: gene-phenotype associations by mapping disease genes to disease phenotypes
Measurement: association by data aggregation

Genes (7):
- FKBP10 (FKBP prolyl isomerase 10)
- SEC23A (SEC23 homolog A, COPII component)
- ARSB (arylsulfatase B)
- SUFU (SUFU negative regulator of hedgehog signaling)
- PTCH1 (patched 1)
- PTCH2 (patched 2)
- IFITM5 (interferon induced transmembrane protein 5)
